ATP6V1G2 (Homo sapiens): relations recorded in MSigDB transcription factor motif sets

ATP6V1G2 has its expression controlled by SP1.